Organism: Homo sapiens
Source: Enrichr library GO Biological Process 2026
Set type: genes annotated to a Gene Ontology biological process
Resource: http://www.geneontology.org/

Genes (9):
ROBO2, RAPGEF2, WNT5A, LHX8, PLXNA3, ATP7A, FGFR2, LHX6, SCYL2

Gene set: Forebrain Neuron Development (GO:0021884)
